FKBP9P1 (Homo sapiens): relations recorded in MSigDB transcription factor motif sets

FKBP9P1 has its expression controlled by ETS2; LEF1.